# High mobility group (HMG)

Organism: Homo sapiens
Source: HGNC gene groups

High-Mobility Group or HMG is a group of chromosomal proteins that are involved in the regulation of DNA-dependent processes such as transcription, replication, recombination, and DNA repair.

Canonical high mobility group (11):
- HMGA1 (high mobility group AT-hook 1)
- HMGA2 (high mobility group AT-hook 2)
- HMGB1 (high mobility group box 1)
- HMGB2 (high mobility group box 2)
- HMGB3 (high mobility group box 3)
- HMGB4 (high mobility group box 4)
- HMGN1 (high mobility group nucleosome binding domain 1)
- HMGN2 (high mobility group nucleosomal binding domain 2)
- HMGN3 (high mobility group nucleosomal binding domain 3)
- HMGN4 (high mobility group nucleosomal binding domain 4)
- HMGN5 (high mobility group nucleosome binding domain 5)

Non-canonical high mobility group (4):
HMG20B HMGXB3 HMGXB4 HMG20A

Identifier: HGNC group 510
Child terms with annotated genes: Canonical high mobility group (11); Non-canonical high mobility group (4)
